mitotic DNA replication initiation
Sus scrofa, Gene Ontology annotations

Any DNA replication initiation involved in mitotic cell cycle DNA replication.

Identifier: GO:1902975
Synonyms: DNA replication initiation involved in mitotic cell cycle DNA replication
Parent terms: is a nuclear cell cycle DNA replication initiation; is a mitotic cell cycle process; part of mitotic DNA replication
Aspect: biological process
Evidence codes: IBA biological aspect of ancestor; IEA electronic annotation

Genes annotated directly (3):
- CDT1 (chromatin licensing and DNA replication factor 1): involved in, IEA
- POLA1 (DNA polymerase alpha 1, catalytic subunit): involved in, IEA
- MCM3 (minichromosome maintenance complex component 3): involved in, IBA
